cytoskeletal protein-membrane anchor activity
Candidozyma auris, Gene Ontology annotations

The binding activity of a molecule that brings together a cytoskeletal protein or protein complex and a plasma membrane lipid or membrane-associated protein, in order to maintain the localization of the cytoskeleton at a specific cortical membrane location.

Identifier: GO:0106006
Synonyms: cytoskeletal protein to membrane recruiting activity
Parent terms: is a cytoskeletal adaptor activity; is a protein-membrane adaptor activity
Aspect: molecular function
Evidence codes: IEA electronic annotation

Genes annotated directly (2):
- B9J08_000184: enables, IEA
- B9J08_002838: enables, IEA
